Disease: episodic ataxia, type 9
Species: Homo sapiens
Database: GenCC gene-disease validity submissions
Identifier: MONDO:0030064

Genes (1):
- SCN2A (sodium voltage-gated channel alpha subunit 2): strong (autosomal dominant, Labcorp Genetics (formerly Invitae)) PMID:20956790 PMID:26645390
